Organism: Caenorhabditis elegans
Source: Alliance of Genome Resources disease annotations
Evidence codes: IEA electronic annotation; IMP mutant phenotype; ISO sequence orthology

Associated genes (13):
- F57B9.1 (Putative pyridoxamine 5'-phosphate oxidase): implicated via orthology, IEA based on pnpo (Dre)
- fars-2 (phenylalanine--tRNA ligase): implicated via orthology, IEA based on PheRS-m (Dme)
- kqt-1 (Potassium voltage-gated channel subfamily KQT member 5): implicated, IMP PMID:15797864
- shw-3 (BTB domain-containing protein): implicated via orthology, IEA based on Kcnc1 (Mmu)
- pigk-1 (Putative GPI-anchor transamidase): implicated via orthology, IEA based on Pigk (Mmu)
- goa-1 (Guanine nucleotide-binding protein G(o) subunit alpha): implicated, IMP (knu751) PMID:34622282; IMP (pan5) PMID:34622282; IMP (sa734) PMID:34622282
- egl-36 (Potassium voltage-gated channel protein egl-36): implicated via orthology, IEA based on Kcnc1 (Mmu)
- kvs-4 (BTB domain-containing protein;putative voltage-gated potassium channel subunit kvs-4): implicated via orthology, IEA based on kcnb1 (Dre)
- strd-1 (STE20-related kinase adapter protein strd-1): implicated via orthology, IEA based on strada (Dre)
- cnd-1 (Neurogenic differentiation factor 1): implicated, ISO PMID:10976055
- shw-1 (BTB domain-containing protein): implicated via orthology, IEA based on Kcnc1 (Mmu)
- kvs-5 (BTB domain-containing protein): implicated via orthology, IEA based on kcnb1 (Dre)
- unc-18 (Acetylcholine regulator unc-18): implicated via orthology, IEA based on STXBP1 (Hsa) | implicated, IMP (ulv12) PMID:32112430

Further genes annotated to more specific terms (113):
F32A5.8, spc-1, ZK1236.1, cpx-1, pars-2, unc-47, eat-6, slo-2, odr-8, uba-5, nac-3, nstp-3, gln-1, nstp-7, egl-2, lgc-36, alr-1, K10H10.6, cone-1, apb-3, C11H1.7, tbc-7, nstp-6, eef-1A.1, gln-5,
glt-3, tax-6, gln-6, pigq-1, depd-5, vha-6, pigs-1, nsf-1, ncap-1, glt-6, gab-1, rml-1, nmr-2, gln-3, K02F3.2, dyn-1, hap-1, E04F6.15, algn-13, ftt-2, slc-25A18.2, glna-3, vha-5, etr-1, ric-4,
unc-26, hid-1, gln-2, Y48E1B.17, srf-3, pigb-1, lst-6, unc-71, dhs-8, pacs-1, aars-2, F21D5.5, Y57G11A.4, gex-2, unc-2, mdh-1, C18B12.4, got-2.2, vha-13, nstp-8, rbc-1, arv-1, cdk-8, sqv-4, glt-1,
C29F5.8, unc-36, unc-25, par-5, D1005.2, swsn-6, nmr-1, kin-4, nac-1, eef-1A.2, F46H5.4, glt-5, nstp-5, lgc-37, glt-7, unc-49, slc-25A18.1, glna-2, piga-1, pyr-1, phac-1, chd-1, him-1, DC2.5, unc-32,
snap-1, shk-1, gbb-2, F54B3.1, mdh-2, glna-1, dhs-7, vps-22, trak-1, let-756, kcc-2, hrpu-1, got-2.1

Disease: developmental and epileptic encephalopathy
An electroclinical syndrome characterized by epileptiform activity and at least one other pathology that together contribute to cognitive and behavioral impairments including developmental delay or regression with onset anywhere from birth to adulthood.
Identifier: DOID:0112202
Parent terms: is a electroclinical syndrome
Child terms with annotated genes: developmental and epileptic encephalopathy 111 (1); developmental and epileptic encephalopathy 112 (1); developmental and epileptic encephalopathy 114 (1); developmental and epileptic encephalopathy 115 (1); congenital disorder of glycosylation type IIm (6); developmental and epileptic encephalopathy 31B (1); developmental and epileptic encephalopathy 96 (1); developmental and epileptic encephalopathy 85 (1); developmental and epileptic encephalopathy 90 (1); developmental and epileptic encephalopathy 95 (1); developmental and epileptic encephalopathy 97 (1); developmental and epileptic encephalopathy 98 (1); developmental and epileptic encephalopathy 99 (1); developmental and epileptic encephalopathy 101 (1); developmental and epileptic encephalopathy 103 (3); developmental and epileptic encephalopathy 104 (3); developmental and epileptic encephalopathy 105 (1); developmental and epileptic encephalopathy 106 (1); developmental and epileptic encephalopathy 107 (1); developmental and epileptic encephalopathy 108 (1); developmental and epileptic encephalopathy 110 (1); developmental and epileptic encephalopathy 116 (5); multiple congenital anomalies-hypotonia-seizures syndrome 2 (1); developmental and epileptic encephalopathy 56 (2); developmental and epileptic encephalopathy 55 (1); developmental and epileptic encephalopathy 57 (1); developmental and epileptic encephalopathy 59 (1); developmental and epileptic encephalopathy 39 (1); developmental and epileptic encephalopathy 18 (1); developmental and epileptic encephalopathy 23 (1); developmental and epileptic encephalopathy 32 (1); developmental and epileptic encephalopathy 38 (1); developmental and epileptic encephalopathy 54 (1); developmental and epileptic encephalopathy 50 (1); Dravet syndrome (1); developmental and epileptic encephalopathy 44 (1); developmental and epileptic encephalopathy 47 (1); developmental and epileptic encephalopathy 63 (1); developmental and epileptic encephalopathy 40 (1); developmental and epileptic encephalopathy 45 (2); developmental and epileptic encephalopathy 65 (1); developmental and epileptic encephalopathy 19 (2); developmental and epileptic encephalopathy 60 (1); developmental and epileptic encephalopathy 51 (1); developmental and epileptic encephalopathy 61 (1); developmental and epileptic encephalopathy 37 (2); developmental and epileptic encephalopathy 4 (1); developmental and epileptic encephalopathy 31A (1); developmental and epileptic encephalopathy 5 (1); developmental and epileptic encephalopathy 14 (1); developmental and epileptic encephalopathy 3 (2); developmental and epileptic encephalopathy 49 (1); developmental and epileptic encephalopathy 41 (5); developmental and epileptic encephalopathy 21 (1); developmental and epileptic encephalopathy 27 (1); developmental and epileptic encephalopathy 66 (1); developmental and epileptic encephalopathy 43 (1); developmental and epileptic encephalopathy 48 (1); developmental and epileptic encephalopathy 16 (1); developmental and epileptic encephalopathy 17 (1)
